Organism: Homo sapiens
Source: Harmonizome dataset COSMIC Cell Line Gene Mutation Profiles
Set type: cell line
Association: gene-cell line associations by mutation of gene in cell line
Measurement: gene mutation by data aggregation

Genes (543):
ABCA12, ABCA5, ABCC3, ACACA, ACE, ACSS1, ACTR1A, ACVR1, ADAM15, ADAMTS12, ADAMTS14, ADAMTS5, ADCY2, ADCY3, ADGRA1, ADGRL4, ADNP2, AGBL1, AGMO, AHCTF1, ALLC, ALPK3, ANAPC5, ANKAR, ANKFN1,
ANKK1, ANKLE1, ANKRD30A, ANKS1A, APC, ARHGAP35, ARHGEF40, ARID1A, ARID3C, ARMC3, ARMC5, ASZ1, ATP10B, ATP11C, ATP4A, ATRN, ATRNL1, B3GAT1, BCL2, BOK, BPIFC, BRAP, BRCA1, BRD10, BRI3BP,
BRMS1L, BSN, BTNL3, C7, CA10, CACNA1B, CACNA1E, CACNG7, CADPS2, CAMKK2, CAMTA1, CAPN12, CATSPER1, CCDC117, CCDC149, CCDC160, CCDC62, CCDC83, CCDC88C, CCDC91, CCR1, CD163, CD5L, CDC16, CDH8,
CDK11B, CDX2, CDX4, CELSR3, CEP126, CEP295, CEP63, CEP97, CHID1, CHN1, CHP2, CHST13, CHST2, CLEC4F, CLIP1, CLPTM1L, CLTCL1, CNFN, CNOT9, CNTN3, COCH, COL10A1, COL11A1, COL15A1, COL1A2,
COL5A1, COLEC12, COPE, CPXM1, CSMD2, CSMD3, CST4, CTIF, CTNNA3, CTSA, CTSS, CYP3A4, CYP4F22, CYTH1, DACH1, DAND5, DAXX, DCAF6, DCBLD1, DCDC2, DCHS1, DCSTAMP, DCUN1D2, DDX60L, DECR2,
DEFB116, DENND4C, DIDO1, DKK3, DLL4, DMD, DMTF1, DNAH5, DNAH9, DNAI4, DNASE1L3, DPYD, DSC3, DST, DTNA, DUSP22, DYDC2, DZANK1, EDIL3, EEPD1, EFCAB5, EFNA4, EIF3D, ENGASE, ENPEP,
ENPP2, EPB41L2, EPHA5, EPHA6, EPHA7, ERN2, ERO1A, EXOC2, FAM149B1, FAM181A, FAM47C, FAM76A, FANCG, FAT2, FAT3, FBXO30, FBXO40, FER1L6, FGFR1, FHIT, FHOD1, FLG, FLRT2, FLVCR2, FNDC1,
FOXA2, FOXN4, FRG2C, FRMD3, FRY, GAB4, GATM, GJC3, GOLGA1, GPR101, GPR32, GRAMD1A, GRB10, GRIN3A, GRM2, GRM8, GTF2A1, GTPBP10, HAO1, HEPACAM, HEPACAM2, HEPHL1, HERC2, HFM1, HLA-DOB,
HMCN1, HMMR, HS3ST2, HSPA2, HTT, IBTK, IDE, IDI2, IFT57, IFT88, IGSF21, IKBKB, IL16, IL21R, IMPDH1, INPPL1, INTS2, IRS4, ITGB2, ITIH1, JCAD, KAAG1, KALRN, KANK1, KATNIP,
KCNA5, KCNQ1, KIDINS220, KIF5C, KIFBP, KIR2DL3, KIR3DL1, KIR3DL3, KLHL24, KMT2C, KPNA1, KRTAP9-2, LAMA1, LAMC3, LARGE1, LARS1, LILRA2, LILRA4, LMBR1, LPIN1, LPIN2, LRFN5, LRIT1, LRP1, LRP2,
LRPPRC, LRRC27, LRRC4C, LRRC53, LRRK2, LRRTM4, MAP3K15, MARK1, MDN1, MED12, MEGF8, MEOX2, MET, METTL15, METTL2A, MFSD1, MINAR1, MKI67, MKRN3, MMD2, MMP27, MROH2B, MRPS15, MTCL1, MTDH,
MTOR, MUC12, MUC16, MUC17, MUC5AC, MUC5B, MYH2, MYH4, MYH6, MYH8, MYL1, MYO18B, MYT1, MYT1L, NAA60, NAMPT, NAPRT, NAV3, NCAPD3, NCOA2, NCOA6, NEBL, NETO1, NID2, NLRP12,
NNT, NOS1, NOTCH1, NPC1, NSD1, NTRK3, NUDCD1, NUDT13, NYNRIN, OAS3, OR13G1, OR1F1, OR2C3, OR2Y1, OR4A15, OR4A5, OR4C16, OR4C3, OR4D9, OR4M2, OR52B4, OR5J2, OR5K3, OR7G3, OTOF,
OTOG, P2RX5, PALD1, PAPPA2, PAQR9, PARD3B, PATE2, PCDH11X, PCDHA1, PCDHA10, PCDHA11, PCDHA12, PCDHA13, PCDHA2, PCDHA3, PCDHA4, PCDHA5, PCDHA6, PCDHA7, PCDHA8, PCDHA9, PCDHAC1, PCDHAC2, PCDHB1, PCDHB11,
PCDHB15, PCDHB5, PCDHGA9, PCDHGB7, PCSK6, PDCD6, PDIA6, PDZRN4, PHF21B, PIAS2, PIGT, PIWIL1, PKD2L1, PLAU, PLEKHG1, PLEKHH2, PLIN2, PLPPR4, PNPLA7, POLQ, POTEC, PPHLN1, PPOX, PPP1R21, PPP4R3A,
PPP4R4, PREPL, PROX1, PRRC2A, PRSS36, PRUNE2, PSG5, PSMD13, PTBP2, PTGIS, PTPRG, PTPRT, PZP, RANBP10, RBFOX1, RBM6, RCSD1, RECQL, RECQL4, RFX6, RGPD1, RGS3, RHOT2, RIMBP2, RIN2,
RMDN3, RNF150, RNF213, RP1L1, RPRM, RYR2, RYR3, SAFB2, SAGE1, SAXO6, SBF2, SCARA5, SCN1A, SCN7A, SCN9A, SEL1L2, SELENBP1, SEMA6D, SEPTIN14, SETBP1, SF3B1, SH2B2, SHANK1, SI, SIDT1,
SIGLEC8, SIPA1, SLC13A3, SLC22A3, SLC22A7, SLC37A2, SLC38A5, SLC39A7, SLC5A12, SLC5A9, SLC7A9, SLC8A1, SLCO3A1, SLF2, SLITRK2, SMC2, SMURF1, SNAP25, SNRNP25, SNRNP40, SNTG1, SON, SPG21, SPRED1, SPTBN2,
SRGAP1, SSBP1, STAT4, STON1-GTF2A1L, STT3A, SYCP2L, SYNM, SYT2, TACC1, TAGLN3, TAP2, TARBP2, TEKT4, TF, TFEC, TGM3, TGM6, THSD7B, TLE1, TLR2, TMEM109, TMEM132C, TMEM209, TMPRSS11F, TNFRSF13B,
TNPO2, TNRC18, TONSL, TP53, TRIM37, TRMT61A, TRPS1, TRPV5, TSC1, TSGA10IP, TSHZ3, TSLIG3B, TSTD1, TTC39A, TTC9B, TTN, TXLNB, UBE4B, UGT2B4, UMOD, UNC5C, USP29, USP4, USP9X, VANGL1,
VARS2, VCAN, VCPIP1, VENTX, VGLL1, VIRMA, VIT, VPS18, VPS4A, VPS8, VWDE, WDR45B, WDR59, WDR74, WNT8B, XCR1, XDH, XKR7, XRCC6, XYLT1, ZBTB20, ZC3H11A, ZC3H12D, ZFC3H1, ZFHX4,
ZFP62, ZNF114, ZNF221, ZNF25, ZNF273, ZNF436, ZNF488, ZNF521, ZNF564, ZNF568, ZNF709, ZNF714, ZNF780A, ZNF804A, ZNF862, ZRANB3, ZSCAN23, ZSWIM8

Gene list: HS746T
disease: gastric carcinoma (stomach primary (Cell Line Ontology, CLO_0004094)
